# positive regulation of tolerance induction to tumor cell (GO:0002845)

Organism: Homo sapiens
Source: miEAA, GO Annotations indirect mature

microRNAs (46):
hsa-miR-424-5p, hsa-miR-875-3p, hsa-miR-124-3p, hsa-miR-6838-5p, hsa-miR-665, hsa-miR-34b-5p, hsa-miR-326, hsa-miR-651-3p, hsa-miR-516b-5p, hsa-miR-497-5p, hsa-miR-708-5p, hsa-miR-4503, hsa-miR-6128, hsa-miR-214-3p, hsa-miR-194-5p, hsa-miR-593-3p, hsa-miR-940, hsa-miR-3978, hsa-miR-570-3p, hsa-miR-380-5p, hsa-miR-6792-5p, hsa-miR-338-5p, hsa-miR-15b-5p, hsa-miR-152-3p, hsa-miR-15a-5p,
hsa-miR-152-5p, hsa-miR-103a-2-5p, hsa-miR-4790-3p, hsa-miR-4496, hsa-miR-29c-3p, hsa-miR-195-5p, hsa-miR-200b-3p, hsa-miR-5706, hsa-miR-513a-5p, hsa-miR-601, hsa-miR-4782-5p, hsa-miR-3977, hsa-miR-1273c, hsa-miR-16-5p, hsa-miR-363-5p, hsa-miR-34a-3p, hsa-miR-1299, hsa-miR-885-3p, hsa-miR-103a-3p, hsa-miR-324-5p, hsa-miR-138-5p
